mitochondrial mRNA surveillance
Rattus norvegicus, Gene Ontology annotations

The set of processes involved in identifying and degrading messenger RNA (mRNA) within the mitochondrion.

Identifier: GO:0035946
Synonyms: mitochondrial aberrant RNA catabolic process; mitochondrial messenger RNA surveillance; mitochondrial mRNA quality control
Parent terms: is a mitochondrial mRNA catabolic process; is a mitochondrial RNA surveillance
Aspect: biological process
Evidence codes: IEA electronic annotation; ISO sequence orthology; ISS sequence or structural similarity

Genes annotated directly (1):
- Supv3l1 (Suv3 like RNA helicase): involved in, ISS; IEA; ISO
